EREG (Homo sapiens): relations recorded in MSigDB transcription factor motif sets

EREG has its expression controlled by CDX2; HNF1A; IRF1; IRF8; RUNX1; STAT1; STAT2; VSX1.